microRNA set: actomyosin structure organization
Species: Mus musculus
Database: miEAA, miRPathDB GO Biological process mature

microRNAs (2):
- mmu-miR-142a-5p
- mmu-miR-186-5p
